# negative regulation of JUN kinase activity (GO:0043508)

Organism: Mus musculus
Source: miEAA, GO Annotations indirect mature

microRNAs (44):
- mmu-miR-106a-5p
- mmu-miR-1192
- mmu-miR-124-3p
- mmu-miR-129-1-3p
- mmu-miR-129-2-3p
- mmu-miR-129-5p
- mmu-miR-141-3p
- mmu-miR-149-5p
- mmu-miR-181a-5p
- mmu-miR-1896
- mmu-miR-1936
- mmu-miR-1968-5p
- mmu-miR-19b-3p
- mmu-miR-1a-3p
- mmu-miR-200a-3p
- mmu-miR-20b-5p
- mmu-miR-219a-5p
- mmu-miR-290a-5p
- mmu-miR-291a-5p
- mmu-miR-291b-5p
- mmu-miR-292a-5p
- mmu-miR-3064-5p
- mmu-miR-3076-5p
- mmu-miR-3085-3p
- mmu-miR-3099-3p
- mmu-miR-3102-3p
- mmu-miR-3110-5p
- mmu-miR-335-3p
- mmu-miR-3470b
- mmu-miR-450a-5p
- mmu-miR-466d-5p
- mmu-miR-466i-5p
- mmu-miR-466k
- mmu-miR-466l-5p
- mmu-miR-493-3p
- mmu-miR-495-3p
- mmu-miR-5125
- mmu-miR-5135
- mmu-miR-669b-5p
- mmu-miR-681
- mmu-miR-683
- mmu-miR-7b-5p
- mmu-miR-9-5p
- mmu-miR-92a-3p
